Organism: Homo sapiens
Source: Enrichr library lncHUB lncRNA Co-Expression
Set type: genes whose expression correlates most with the named gene across public RNA-seq samples
Resource: https://amp.pharm.mssm.edu/lnchub/

Genes (100):
- ZNF613 (zinc finger protein 613)
- CPNE4 (copine 4)
- PABPC1L2A (poly(A) binding protein cytoplasmic 1 like 2A)
- SH3RF1 (SH3 domain containing ring finger 1)
- NEDD4L (NEDD4 like E3 ubiquitin protein ligase)
- H2BC21 (H2B clustered histone 21)
- TMSB15A (thymosin beta 15A)
- ARHGEF38 (Rho guanine nucleotide exchange factor 38)
- H2AJ (H2A.J histone)
- RNF41 (ring finger protein 41)
- SLC44A4 (solute carrier family 44 member 4)
- RWDD2A (RWD domain containing 2A)
- TRPM4 (transient receptor potential cation channel subfamily M member 4)
- ARHGAP6 (Rho GTPase activating protein 6)
- PGM3 (phosphoglucomutase 3)
- PRAC1 (PRAC1 small nuclear protein)
- CUX2 (cut like homeobox 2)
- FOXA1 (forkhead box A1)
- PNPLA7 (patatin like domain 7, lysophospholipase)
- ARFGAP3 (ARF GTPase activating protein 3)
- TMEM210 (transmembrane protein 210)
- ADRB1 (adrenoceptor beta 1)
- ERGIC1 (endoplasmic reticulum-golgi intermediate compartment 1)
- RABEP2 (rabaptin, RAB GTPase binding effector protein 2)
- NWD1 (NACHT and WD repeat domain containing 1)
- ZNF350 (zinc finger protein 350)
- STEAP1 (STEAP family member 1)
- PDE9A (phosphodiesterase 9A)
- MTREX (Mtr4 exosome RNA helicase)
- FOLH1 (folate hydrolase 1)
- HEBP2 (heme binding protein 2)
- STX19 (syntaxin 19)
- CFAP69 (cilia and flagella associated protein 69)
- TXNDC16 (thioredoxin domain containing 16)
- PM20D2 (peptidase M20 domain containing 2)
- TMPRSS2 (transmembrane serine protease 2)
- SIM2 (SIM bHLH transcription factor 2)
- FAAH (fatty acid amide hydrolase)
- CHRM1 (cholinergic receptor muscarinic 1)
- MIOS (meiosis regulator for oocyte development)
- C19orf48P (chromosome 19 open reading frame 48, pseudogene)
- TRPM8 (transient receptor potential cation channel subfamily M member 8)
- MESP1 (mesoderm posterior bHLH transcription factor 1)
- NAAA (N-acylethanolamine acid amidase)
- PPM1H (protein phosphatase, Mg2+/Mn2+ dependent 1H)
- CAMKK2 (calcium/calmodulin dependent protein kinase kinase 2)
- DHRS7 (dehydrogenase/reductase 7)
- CAB39L (calcium binding protein 39 like)
- TMEFF2 (transmembrane protein with EGF like and two follistatin like domains 2)
- RDH11 (retinol dehydrogenase 11)
- HOMER2 (homer scaffold protein 2)
- TRPV6 (transient receptor potential cation channel subfamily V member 6)
- PRR16 (proline rich 16)
- PLPP6 (phospholipid phosphatase 6)
- ATP2C1 (ATPase secretory pathway Ca2+ transporting 1)
- SLC30A4 (solute carrier family 30 member 4)
- TRIM36 (tripartite motif containing 36)
- NKX3-1 (NK3 homeobox 1)
- PDLIM5 (PDZ and LIM domain 5)
- PMEPA1 (prostate transmembrane protein, androgen induced 1)
- ZNF615 (zinc finger protein 615)
- TUT7 (terminal uridylyl transferase 7)
- BEND4 (BEN domain containing 4)
- GOLM1 (golgi membrane protein 1)
- POTEH (POTE ankyrin domain family member H)
- PPP3CA (protein phosphatase 3 catalytic subunit alpha)
- PABPC1L2B (poly(A) binding protein cytoplasmic 1 like 2B)
- ABCC4 (ATP binding cassette subfamily C member 4 (PEL blood group))
- NAALADL2 (N-acetylated alpha-linked acidic dipeptidase like 2)
- TRIM68 (tripartite motif containing 68)
- CANT1 (calcium activated nucleotidase 1)
- ANO7 (anoctamin 7)
- OR51E2 (olfactory receptor family 51 subfamily E member 2)
- HOXB13 (homeobox B13)
- PRAC2 (PRAC2 small nuclear protein)
- STEAP2 (STEAP2 metalloreductase)
- CREB3L4 (cAMP responsive element binding protein 3 like 4)
- PLPP1 (phospholipid phosphatase 1)
- RAB3B (RAB3B, member RAS oncogene family)
- SPDEF (SAM pointed domain containing ETS transcription factor)
- SMCO4 (single-pass membrane protein with coiled-coil domains 4)
- STYK1 (STY kinase 1)
- TESK2 (testis associated actin remodelling kinase 2)
- NANS (N-acetylneuraminate synthase)
- FBXO25 (F-box protein 25)
- TBL1Y (transducin beta like 1 Y-linked)
- KLK3 (kallikrein related peptidase 3)
- MTARC1 (mitochondrial amidoxime reducing component 1)
- OR51D1 (olfactory receptor family 51 subfamily D member 1)
- POTEM (POTE ankyrin domain family member M)
- KLK4 (kallikrein related peptidase 4)
- CHRNA2 (cholinergic receptor nicotinic alpha 2 subunit)
- COQ6 (coenzyme Q6, monooxygenase)
- ACACA (acetyl-CoA carboxylase alpha)
- ENTPD5 (ectonucleoside triphosphate diphosphohydrolase 5)
- ZNF761 (zinc finger protein 761)
- SMS (spermine synthase)
- TSPAN1 (tetraspanin 1)
- TTC6 (tetratricopeptide repeat domain 6)
- SLC45A3 (solute carrier family 45 member 3)

Gene set: STEAP2-AS1
